PDZ
Homo sapiens, Enrichr library Pfam Domains 2019

Set type: genes whose proteins contain a domain or belong to a family
Resource: https://pfam.xfam.org/

Genes (116):
AFDN APBA1 APBA2 APBA3 ARHGEF11 CASK CNKSR2 CNKSR3 CYTIP DLG1 DLG2 DLG3 DLG4 DLG5 DVL1 DVL1P1 DVL2 DVL3 ERBIN FRMPD1 FRMPD2 FRMPD2B FRMPD3 FRMPD4 GIPC1
GIPC2 GIPC3 GOPC GRID2IP GRIP1 GRIP2 IL16 LDB3 LIMK1 LIMK2 LIN7A LIN7B LIN7C LMO7 LNX1 LNX2 LRRC7 MAGI1 MAGI2 MAGI3 MAGIX MPDZ MPP1 MPP2 MPP3
MPP4 MPP7 NHERF2 NHERF4 NOS1 PALS1 PALS2 PARD3 PARD3B PARD6A PARD6B PARD6G PATJ PCLO PDLIM1 PDLIM2 PDLIM3 PDLIM4 PDLIM5 PDLIM7 PDZD11 PDZD2 PDZD4 PDZD7 PDZD9
PDZK1 PDZK1P1 PDZRN3 PDZRN4 PICK1 PPP1R9A PPP1R9B PTPN13 PTPN3 PTPN4 RADIL RAPGEF2 RAPGEF6 RGS12 RHPN1 RIMS1 SCRIB SDCBP SHROOM2 SHROOM3 SHROOM4 SIPA1 SIPA1L2 SNTA1 SNTB1
SNTB2 SNTG1 SNTG2 STXBP4 SYNJ2BP SYNPO2 SYNPO2L TAMALIN TAX1BP3 TIAM1 TIAM2 TJP1 TJP2 TJP3 USH1C WHRN
